Gene list: GOBP_IMMUNE_RESPONSE_INHIBITING_SIGNAL_TRANSDUCTION
Species: Homo sapiens
Database: MSigDB 2026.2.Hs, GO biological process
Description: immune response-inhibiting signal transduction
Exact source: GO:0002765

Members (38):
CD33, CLEC12B, FCAR, GP6, HLA-G, KIR2DL1, KIR2DL2, KIR2DL3, KIR2DL4, KIR2DL5A, KIR2DL5B, KIR2DS1, KIR2DS2, KIR2DS3, KIR2DS4, KIR2DS5, KIR3DL1, KIR3DL2, KIR3DL3, KIR3DS1, KIR3DX1, KLRC1, LAIR1, LAIR2, LILRA1,
LILRA2, LILRA3, LILRA4, LILRA5, LILRA6, LILRB1, LILRB2, LILRB3, LILRB4, LILRB5, LYN, NCR1, PSG9
